Organism: Homo sapiens
Source: miEAA, miRWalk GO mature

microRNAs (22):
hsa-miR-1229-3p, hsa-miR-124-3p, hsa-miR-128-3p, hsa-miR-146b-5p, hsa-miR-148b-3p, hsa-miR-155-5p, hsa-miR-15b-5p, hsa-miR-16-5p, hsa-miR-186-5p, hsa-miR-192-5p, hsa-miR-193b-3p, hsa-miR-196a-5p, hsa-miR-203a-3p, hsa-miR-21-5p, hsa-miR-215-5p, hsa-miR-296-3p, hsa-miR-30a-5p, hsa-miR-330-5p, hsa-miR-335-5p, hsa-miR-34a-5p, hsa-miR-484, hsa-miR-615-3p

microRNA set: GO0004385 guanylate kinase activity
